Organism: Homo sapiens
Source: Rat Genome Database disease ontology annotations
Evidence codes: EXP inferred from experiment; IAGP association of genotype and phenotype

Genes annotated directly (2):
- AMPD3: IAGP from ClinVar PMID:25741868
- AMPD1: EXP from CTD PMID:10996775

Disease: Adenosine Monophosphate Deaminase Deficiency
Identifier: DOID:9007712
Parent terms: is a purine-pyrimidine metabolic disorder
Child terms with annotated genes: MYOPATHY DUE TO MYOADENYLATE DEAMINASE DEFICIENCY (1)
